GO term: skeletal muscle myofibril
Species: Mus musculus
Database: Gene Ontology annotations
Description: A myofibril of a skeletal muscle fiber.
Identifier: GO:0098723
Parent terms: is a myofibril
Aspect: cellular component
Evidence codes: IDA direct assay

Genes annotated directly (1):
- Fkrp (fukutin related protein): is active in, IDA PMID:23817215
